# PMC8519939-41525 2021 248 MOESM5 ESM.xlsx-MTOR UP V1 UP-Ensemble Gene ID MTOR

Organism: Homo sapiens
Source: Enrichr library Rummagene kinases
Set type: gene sets mined from supplementary tables of open-access papers
Resource: https://rummagene.com/

Genes (177):
ABCA2, IL18RAP, TMEM97, STARD4, TMPRSS4, GPX2, MSMO1, KIF9, BACH2, IL27RA, MAK, ANKRD33, NIPSNAP3A, TCF19, LYPD8, PYGL, TESC, STEAP1, OAS2, ERN1, TMEM106A, S100A14, ALPK2, FAM3B, BST2,
IDH3A, PRAF2, TIPIN, LSS, CCAR2, TRMT5, PAFAH2, FDFT1, TG, HMGCS1, CYP26A1, IGLL5, ATXN7L1, FNDC7, SPRR1A, CD300LD, TPH1, STMN1, NTSR1, H2BC13, STEAP1B, PPAN-P2RY11, NIPSNAP3B, USP41P, HIVEP3,
MGARP, IFI35, SQLE, IFIT2, ALDOC, CCDC86, PSAT1, MTHFD1, KCNE3, MS4A7, LTV1, FGFBP1, CDH17, SLC2A1, PCDHB5, USP18, ADRA1B, PPAN, SLC22A7, UBE2C, IFIT1, PTPN14, TMEM40, UHRF1, JPT1,
LDHC, SCGB3A2, GSDMC, SIGLEC1, LDLR, GSS, CMBL, SC5D, CDKN2A, PRKCA, PCNA, KCNK4, PDK1, GABRG2, MCM5, RGS11, SEPTIN9, TFRC, ZNF518B, H6PD, CYP51A1, RETREG3, ELF5, CDK1, SLC41A3,
SIGLECL1, DUOXA1, DHCR24, TMEM53, BLK, MCM6, AP2B1, CAPN12, SERPINB5, VIP, FABP5P3, RCOR2, LIPG, CTRB1, RD3, TNFRSF12A, CDC20, HELLS, FAM131A, NEIL3, SP100, HSD17B13, FTMT, KRABD3, ISYNA1,
IFI30, NKAIN1, GCH1, CDKN2B, HMOX1, RANBP9, TARS2, CTRB2, DLG4, CMA1, CCL5, MYO7B, IGLL1, GSDMA, RRM2, FDPS, BDH1, PFKP, EEF1E1, GGACT, SMTNL1, FOXI1, LGALS3, IFIT1B, COMTD1,
HSPE1, PREP, ATF3, COQ4, SIGLEC24P, APOOL, NSDHL, HTT, ADRA2B, ADORA2B, PCYT2, NABP1, C9, CPPED1, DBF4, FABP5, PLAT, MSX2, ASB11, RIOX2, DHCR7, MRTFB, BID, NQO2, COA7,
GSDME, INTS3

Study: PMC8519939
